# Amnesia, Transient Global

Organism: Homo sapiens
Source: Enrichr library DisGeNET
Set type: genes associated with a disease
Resource: https://www.disgenet.org

Genes (19):
- CGA (glycoprotein hormones, alpha polypeptide)
- APEX1 (apurinic/apyrimidinic endodeoxyribonuclease 1)
- COX8A (cytochrome c oxidase subunit 8A)
- CDC73 (cell division cycle 73)
- TNFSF4 (TNF superfamily member 4)
- TBX1 (T-box transcription factor 1)
- PCYT1A (phosphate cytidylyltransferase 1A, choline)
- HLA-DRB1 (major histocompatibility complex, class II, DR beta 1)
- PHEX (phosphate regulating endopeptidase X-linked)
- CTSH (cathepsin H)
- HAP1 (huntingtin associated protein 1)
- P2RY11 (purinergic receptor P2Y11)
- HLA-DQB1 (major histocompatibility complex, class II, DQ beta 1)
- MOG (myelin oligodendrocyte glycoprotein)
- HCRT (hypocretin neuropeptide precursor)
- ZNF365 (zinc finger protein 365)
- MEN1 (menin 1)
- MED13L (mediator complex subunit 13L)
- INSIG1 (insulin induced gene 1)
